BIOCARTA_EPO_PATHWAY
Homo sapiens, MSigDB 2026.2.Hs, BioCarta pathways

EPO Signaling Pathway. Erythropoietin functions to increase the number of red blood cells. Thus, it has found utility as a drug for those needing to replenish erythrocytes for a number of reasons. The signaling mechanism includes multimerization of the receptor upon ligand binding, activation of MAPK cascade, and phosphorylation and activation of Stat5.

Members (19):
- FOS (Fos proto-oncogene, AP-1 transcription factor subunit)
- SHC1 (SHC adaptor protein 1)
- MAP2K1 (mitogen-activated protein kinase kinase 1)
- PLCG1 (phospholipase C gamma 1)
- PTPN6 (protein tyrosine phosphatase non-receptor type 6)
- ELK1 (ETS transcription factor ELK1)
- MAPK8 (mitogen-activated protein kinase 8)
- EPO (erythropoietin)
- GRB2 (growth factor receptor bound protein 2)
- JAK2 (Janus kinase 2)
- CSNK2A1 (casein kinase 2 alpha 1)
- JUN (Jun proto-oncogene, AP-1 transcription factor subunit)
- HRAS (HRas proto-oncogene, GTPase)
- RAF1 (Raf-1 proto-oncogene, serine/threonine kinase)
- STAT5A (signal transducer and activator of transcription 5A)
- MAPK3 (mitogen-activated protein kinase 3)
- EPOR (erythropoietin receptor)
- STAT5B (signal transducer and activator of transcription 5B)
- SOS1 (SOS Ras/Rac guanine nucleotide exchange factor 1)
